Set: TG(18:2(9Z,12Z)/20:5(5Z,8Z,11Z,14Z,17Z)/18:3(6Z,9Z,12Z))
Species: Homo sapiens
Database: Harmonizome dataset HMDB Metabolites of Enzymes
Link: http://www.hmdb.ca/metabolites/HMDB52787
Set type: metabolite
Association: protein-metabolite associations by manual literature curation
Measurement: association by literature curation

Genes (34):
- APOA1 (apolipoprotein A1)
- APOA4 (apolipoprotein A4)
- APOA5 (apolipoprotein A5)
- APOB (apolipoprotein B)
- APOC3 (apolipoprotein C3)
- APOE (apolipoprotein E)
- CD36 (CD36 molecule (CD36 blood group))
- CEL (carboxyl ester lipase)
- CES1 (carboxylesterase 1)
- CETP (cholesteryl ester transfer protein)
- CPT1A (carnitine palmitoyltransferase 1A)
- CPT1B (carnitine palmitoyltransferase 1B)
- CPT2 (carnitine palmitoyltransferase 2)
- DGAT1 (diacylglycerol O-acyltransferase 1)
- DGAT2 (diacylglycerol O-acyltransferase 2)
- LIPA (lipase A, lysosomal acid type)
- LIPC (lipase C, hepatic type)
- LIPE (lipase E, hormone sensitive type)
- LIPF (lipase F, gastric type)
- LIPG (lipase G, endothelial type)
- LPL (lipoprotein lipase)
- MGLL (monoglyceride lipase)
- MOGAT1 (monoacylglycerol O-acyltransferase 1)
- MOGAT2 (monoacylglycerol O-acyltransferase 2)
- MOGAT3 (monoacylglycerol O-acyltransferase 3)
- MTTP (microsomal triglyceride transfer protein)
- P4HB (prolyl 4-hydroxylase subunit beta)
- PLB1 (phospholipase B1)
- PNLIP (pancreatic lipase)
- PNLIPRP1 (pancreatic lipase related protein 1)
- PNLIPRP2 (pancreatic lipase related protein 2 (gene/pseudogene))
- PNPLA3 (patatin like domain 3, 1-acylglycerol-3-phosphate O-acyltransferase)
- PNPLA4 (patatin like domain 4, phospholipase and triacylglycerol lipase)
- SLC27A1 (solute carrier family 27 member 1)
